GO term: regulation of phosphorus metabolic process
Species: Rattus norvegicus
Database: Gene Ontology annotations
Description: Any process that modulates the frequency, rate or extent of the chemical reactions and pathways involving phosphorus or compounds containing phosphorus.
Identifier: GO:0051174
Synonyms: regulation of phosphorus metabolism
Parent terms: is a regulation of metabolic process
Regulates: regulates phosphorus metabolic process
Child terms with annotated genes: regulation of nucleotide metabolic process (95); positive regulation of phosphorus metabolic process (80); negative regulation of phosphorus metabolic process (46); regulation of inositol phosphate biosynthetic process (19); regulation of acyl-CoA biosynthetic process (11); regulation of UDP-N-acetylglucosamine biosynthetic process (1); regulation of phospholipid metabolic process (48)
Aspect: biological process
Evidence codes: ISO sequence orthology

Genes annotated directly (3):
- Fam20c (FAM20C, golgi associated secretory pathway kinase): acts upstream of or within, ISO
- Fgfr1 (Fibroblast growth factor receptor 1): acts upstream of or within, ISO
- Fgfr4 (fibroblast growth factor receptor 4): acts upstream of or within, ISO

Further genes annotated to more specific terms (171):
Abca2, Abca3, Acsl3, Actn3, Adcy10, Adcyap1r1, Adgrf5, Aldob, Amdhd2, Antkmt, Apoc1, Apoc2, App, Arf1, Arl2, Arnt, Arrb1, Atp5if1, Atpsckmt, Avpr1b, Bckdk, Bend3, Bscl2, Capn2, Cbfa2t3,
Chp1, Chrm5, Ddit4, Dgkh, Dnajc19, Dnajc30, Dnm1l, Eif6, Eno1, Enpp7, Entpd1, Ep300, Erbb4, Esrrb, Fabp3, Fbp1, Fdx1, Fis1, Flcn, Gck, Git1, Gnb3, Gpd1, Gper1, Grk2,
Grpel2, Hdac4, Hif1a, Hnf1a, Hsd11b1, Htr2a, Htr2b, Htr2c, Idh1, Ier3, Ifng, Igf1, Il3, Il4, Ins2, Insr, Jmjd8, Lacc1, Ldlr, Lhcgr, Lpcat1, Lpin1, Macroh2a1, Map2k1, Mas1,
Me1, Me2, Mfsd2a, Mif, Mir1, Mir1a-1, Mir30c1, Mir30c2, Mir675, Mlxipl, Mtch2, Mtmr1, Mtmr2, Mtmr3, Mtmr9, Myc, Myh9, Myog, Ncor1, Ndufc2, Nqo1, Nr1h4, Ntsr1, Nupr1, Ogt,
P2rx7, P2ry1, P2ry6, Parp1, Pc, Pdgfa, Pdgfb, Pdk1, Pdk2, Pdk3, Pdk4, Pdp1, Pdpr, Pfkfb1, Pfkfb3, Pgk1, Phb2, Pid1, Pitpnm1, Pitpnm2, Pla2g5, Pla2g6, Plcd1, Plch2, Plek,
Pou1f1, Ppara, Ppargc1a, Ppp2ca, Prkaa1, Prkaa2, Prkaca, Prkag1, Prkag2, Prkag3, Prkcd, Prkg1, Prkn, Prxl2c, Psen1, Ptafr, Pth, Pth1r, Rab38, Scarb1, Scp2, Sirt1, Sirt4, Sirt6, Slc25a12,
Slc2a6, Slc4a1, Slc4a4, Snca, Spata18, Sphk2, Src, Stat3, Tafazzin, Tigar, Tmsb4x, Tp53, Tpk1, Trem2, Trex1, Trim63, Tspo, Uchl1, Vcp, Zbtb20, Zbtb7a
